# KDELR1

Organism: Homo sapiens
Source: Enrichr library BioPlex 2017
Set type: proteins that physically interact with the named protein or belong to its complex
Resource: http://bioplex.hms.harvard.edu/

Genes (15):
MINDY1, NPLOC4, PSMD11, PSMD12, PSMD4, PSMD6, RNF115, TAX1BP1, TRAFD1, UBE3A, UBL7, UBQLN1, UBQLN4, UCHL5, VPS36
